Organism: Xenopus tropicalis
Source: Gene Ontology annotations
Aspect: molecular function
Evidence codes: IBA biological aspect of ancestor; IEA electronic annotation; IMP mutant phenotype; ISS sequence or structural similarity

Genes annotated directly (5):
- dtl (denticleless E3 ubiquitin protein ligase homolog): enables, IMP PMID:16949367
- foxc2 (forkhead box C2): enables, ISS
- insm1 (insulinoma associated 1): enables, ISS
- macroh2a2 (macroH2A.2 histone): enables, IEA
- macroh2a1 (macroH2A.1 histone): enables, IEA

Genes annotated directly: enables, IBA (18):
- kdm3b (lysine (K)-specific demethylase 3B)
- tox2 (TOX high mobility group box family member 2)
- ep300 (E1A binding protein p300)
- wbp2 (WW domain binding protein 2)
- wbp2nl (WBP2 N-terminal like)
- jmjd1c (jumonji domain containing 1C)
- kdm3a (lysine (K)-specific demethylase 3A)
- lemd3 (LEM domain containing 3)
- sbno1 (strawberry notch homolog 1)
- tox4 (TOX high mobility group box family member 4)
- pole3 (polymerase (DNA directed), epsilon 3, accessory subunit)
- tox3 (TOX high mobility group box family member 3)
- sbno2 (strawberry notch homolog 2)
- tox (thymocyte selection associated high mobility group box)
- crebbp (CREB binding protein)
- suz12 (SUZ12, polycomb repressive complex 2 subunit)
- kdm6b (lysine (K)-specific demethylase 6B)
- kdm6a (lysine demethylase 6A)

Further genes annotated to more specific terms (6):
- hmgn1 (high mobility group nucleosome binding domain 1)
- hmgn2 (high mobility group nucleosomal binding domain 2)
- h3c13 (H3 clustered histone 13)
- TGas081o10.1
- TGas113e22.1
- hmgn3 (high mobility group nucleosomal binding domain 3)

GO term: chromatin DNA binding
Binding to DNA that is assembled into chromatin.
Identifier: GO:0031490
Parent terms: is a DNA binding; is a chromatin binding
Child terms with annotated genes: nucleosomal DNA binding (6)
